Organism: Mus musculus
Source: MSigDB 2026.2.Mm, GO biological process

Members (9):
- Cblb (Cbl proto-oncogene b)
- Cd3e (CD3 antigen, epsilon polypeptide)
- Cd86 (CD86 antigen)
- Cdr2 (cerebellar degeneration-related 2)
- Foxp3 (forkhead box P3)
- Itch (itchy, E3 ubiquitin protein ligase)
- Nr5a2 (nuclear receptor subfamily 5, group A, member 2)
- Phlpp1 (PH domain and leucine rich repeat protein phosphatase 1)
- Runx1 (runt related transcription factor 1)

Gene set: GOBP_LYMPHOCYTE_ANERGY
lymphocyte anergy
Exact source: GO:0002249
